phosphatidylinositol-3,5-bisphosphate 5-phosphatase activity
Macaca mulatta, Gene Ontology annotations

Catalysis of the reaction: a 1,2-diacyl-sn-glycero-3-phospho-(1D-myo-inositol-3,5-bisphosphate) + H2O = a 1,2-diacyl-sn-glycero-3-phospho-(1D-myo-inositol-3-phosphate) + phosphate.

Identifier: GO:0043813
Synonyms: phosphatidylinositol 3,5-bisphosphate 5-phosphatase activity
Parent terms: is a phosphatidylinositol phosphate 5-phosphatase activity; is a phosphatidylinositol-3,5-bisphosphate phosphatase activity
Aspect: molecular function
Evidence codes: IBA biological aspect of ancestor; IEA electronic annotation

Genes annotated directly (1):
- FIG4 (FIG4 phosphoinositide 5-phosphatase): enables, IEA; IBA
